# gene silencing

Organism: Mus musculus
Source: miEAA, miRPathDB GO Biological process mature

microRNAs (3):
mmu-miR-369-3p mmu-miR-374b-5p mmu-miR-874-3p
